Organism: Homo sapiens
Source: DisGeNET, all sources
Class: Neoplastic Process

Score 0.1 to 0.3 (56):
- PTCH1 (patched 1)
- BRCA2 (BRCA2 DNA repair associated)
- CASP8 (caspase 8)
- CTSH (cathepsin H)
- CTSS (cathepsin S)
- CYP1B1 (cytochrome P450 family 1 subfamily B member 1)
- GPR183 (G protein-coupled receptor 183)
- GPX4 (glutathione peroxidase 4)
- HAL (histidine ammonia-lyase)
- HLA-B (major histocompatibility complex, class I, B)
- IRF4 (interferon regulatory factor 4)
- KRT5 (keratin 5)
- LPP (LIM domain containing preferred translocation partner in lipoma)
- MC1R (melanocortin 1 receptor)
- RAC1 (Rac family small GTPase 1)
- TGM3 (transglutaminase 3)
- TP53 (tumor protein p53)
- TRPS1 (transcriptional repressor GATA binding 1)
- TYR (tyrosinase)
- HERC2 (HECT and RLD domain containing E3 ubiquitin protein ligase 2)
- EXO1 (exonuclease 1)
- COLEC10 (collectin subfamily member 10)
- SMC2 (structural maintenance of chromosomes 2)
- ZNF365 (zinc finger protein 365)
- RALY (RALY heterogeneous nuclear ribonucleoprotein)
- KANK1 (KN motif and ankyrin repeat domains 1)
- ATP11A (ATPase phospholipid transporting 11A)
- RGS22 (regulator of G protein signaling 22)
- PTPN22 (protein tyrosine phosphatase non-receptor type 22)
- FOXP1 (forkhead box P1)
- EFEMP2 (EGF-like fibulin extracellular matrix protein 2)
- ZBTB7B (zinc finger and BTB domain containing 7B)
- SLC45A2 (solute carrier family 45 member 2)
- CPVL (carboxypeptidase vitellogenic like)
- HAUS6 (HAUS augmin like complex subunit 6)
- FRMD4A (FERM domain containing 4A)
- RCC2 (regulator of chromosome condensation 2)
- SCAF1 (SR-related CTD associated factor 1)
- BACH2 (BACH transcriptional regulator 2)
- TNS3 (tensin 3)
- STN1 (STN1 subunit of CST complex)
- CLPTM1L (CLPTM1 like)
- JDP2 (Jun dimerization protein 2)
- FLACC1 (flagellum associated containing coiled-coil domains 1)
- PPARGC1B (PPARG coactivator 1 beta)
- CCDC88B (coiled-coil and HOOK domain protein 88B)
- UBAC2 (UBA domain containing 2)
- PADI6 (peptidyl arginine deiminase 6)
- SLC6A17 (solute carrier family 6 member 17)
- CASC15 (cancer susceptibility 15)
- CDKN2B-AS1 (CDKN2B and CDKN2A antisense cis and trans regulatory RNA 1)
- SPMIP7 (sperm microtubule inner protein 7)
- ZFHX4-AS1 (ZFHX4 antisense RNA 1)
- FOXP1-IT1 (FOXP1 intronic transcript 1)
- LINC00513 (long independently transcribed non-coding RNA 513)
- FGF10-AS1 (FGF10 antisense RNA 1)

Score below 0.1, mostly text-mined (2):
- CTNNB1 (catenin beta 1)
- PIK3CA (phosphatidylinositol-4,5-bisphosphate 3-kinase catalytic subunit alpha)

Disease: Basal Cell Neoplasm
UMLS: C0206710
